DNA N-glycosylase activity
Sus scrofa, Gene Ontology annotations

Catalysis of the removal of damaged bases by cleaving the N-C1' glycosidic bond between the target damaged DNA base and the deoxyribose sugar. The reaction releases a free base and leaves an apurinic/apyrimidinic (AP) site.

Identifier: GO:0019104
Synonyms: DNA glycosylase activity
Parent terms: is a hydrolase activity, hydrolyzing N-glycosyl compounds; is a catalytic activity, acting on DNA
Child terms with annotated genes: mismatch base pair DNA N-glycosylase activity (3); oxidized base lesion DNA N-glycosylase activity (3); alkylbase DNA N-glycosylase activity (1); deaminated base DNA N-glycosylase activity (3)
Aspect: molecular function
Evidence codes: IBA biological aspect of ancestor; IEA electronic annotation

Genes annotated directly (2):
- NEIL3 (nei like DNA glycosylase 3): enables, IEA; IBA
- NEIL1 (nei like DNA glycosylase 1): enables, IEA; IBA

Genes annotated directly: enables, IEA (6):
MPG NEIL2 NTHL1 OGG1 SMUG1 TDG

Further genes annotated to more specific terms (3):
- MBD4 (methyl-CpG binding domain 4, DNA glycosylase)
- MUTYH (mutY DNA glycosylase)
- UNG (uracil DNA glycosylase)
